Organism: Homo sapiens
Source: ChEA3 tissue library, skin
Content: genes co-expressed with the factor in samples of this tissue

Co-expressed genes (300):
PPM1B, ZNF678, MATR3, MBTD1, DCP2, STRBP, CTDSPL2, STK26, ZNF525, NAP1L2, SINHCAF, WNK3, P2RY1, PARG, ATF7IP, JARID2, RMND5A, HESX1, SMARCA5, MIER3, KDM2B, HOMER1, JADE1, TAF4B, SMARCAD1,
CPSF6, ARFGEF1, BRWD3, JAKMIP2, GLB1L3, RBM27, ADSS2, PANK1, NANOG, CXADR, N4BP2, MED12L, E2F5, PTMA, PPP4R3A, FAM135A, REST, RP5-1155K23.4, ARHGAP12, AK4, ABHD17B, GPBP1L1, PUS7, C2orf69, ZNF418,
CD2AP, FOXO1, CYYR1, PANK3, LRRC8B, ACVR2B, ZNF850, RBM12B, SUDS3, SLC19A2, ZNF462, ZNF92, CHD7, CLCN4, GCA, MDN1, SALL4, SIAH1, CECR2, NUCKS1, ZNF121, LIN28A, HEY2, ZNF681, FAM184A,
ZNF711, MMD, USP44, ANKRD46, OSBPL8, LRIG2, FEM1B, H3-3A, YTHDC1, ZNF714, TRIM71, PCMTD1, PROKR1, BNIP3P9, ZNF649, ZNF107, NR6A1, LSM14A, KIF21A, YTHDF2, OCLN, HIPK1, FAM76B, GRIP1, APELA,
GPR63, RIMKLB, MKRN1, ANKRD18CP, RAP2A, RP5-862P8.2, TRIM36, TUNAR, PPP1R2, MAP3K1, ZNF204P, KDM5B, NAP1L3, ZNF273, AP1AR, TCERG1, KDM6A, TMEM64, LIN28B, ZFAND6, ZBTB6, SMAD4, MTX3, XK, ZNF730,
GPR27, FZD3, CDC42SE2, AXIN2, ZNF626, PREPL, POLR2M, UBE3A, L1TD1, TSPAN13, CDX4, PAQR3, TET1, MAP4K3, TEX15, TRIM33, ZFP14, TMEM168, BEND4, CRIP3, G3BP1, NDUFA5, MAPK8, GATM, ID4,
MEX3C, CDC37L1, KBTBD8, GALNT1, ZBTB39, PPM1L, ZRANB2, RPL23, NAB1, OARD1, CFAP97, BTC, ZBTB18, SMIM13, PAWR, NPY1R, FBXW7, RP11-478C6.6, CLINT1, ZC2HC1A, SLC30A9, PIM2, HOOK1, ARFGEF3, TRIT1,
PPAT, GTF2A1, CLDN8, TPP2, GRID2, SEPHS1, NHLRC2, ITM2A, TMX1, ALG13, ZDHHC17, ZNF738, CCDC152, CNTNAP2, RASL11B, NEBL, SRSF2, IQGAP2, PSIP1, NUFIP2, TXNDC16, CLCN3, BCL11B, ATAD2B, UBE4B,
DNMT3B, CCNJ, AFF1, ARL5A, GLCCI1, CCNT1, TMEM106B, PIKFYVE, ADAMTS20, ZNF431, RPL22, GABRB3, UNC5D, PGAP1, STK24, IPMK, ZNF770, CLPX, DPPA4, CD1E, NUP160, ZNF138, LRRC1, NUDT4, CD1A,
TMTC4, PLEKHF2, ZNF724, CALCR, OTUD1, EPS15, PREX2, RP11-569G9.7, VBP1, RABGAP1L, PRRC1, RAB6A, GPBP1, HELLS, RAB14, TAFA4, PTPRO, VASH2, FGFR2, GRSF1, ARGLU1, CPEB2, KCTD3, ZNF677, MSH2,
RIT2, SH3BP2, USP9X, STAU2, ZBTB34, TERF1, RAB3IP, KLKB1, ROBO1, PCF11, PHYHIPL, ABHD12B, FOXN2, GRPEL2, AC124312.1, MSL2, STT3B, GAN, GCH1, HNRNPH1, MRFAP1L1, TRA2A, ADCY2, RIMS4, LDLRAD3,
DLG2, NPY5R, CAAP1, KIAA1143, SP3, RNF38, FAM169A, SPAG16, RNF2, C11orf71, SPRY1, CH507-9B2.9, MOB1B, P2RY14, ESCO1, RASA2, RTN1, MARCHF1, POLR3G, UBE2D1, TAF1, TMEM65, AADACL2, STYX, DNAJB6

Transcription factor: SP4 (Sp4 transcription factor)
